Transcription factor: ZNF155 (zinc finger protein 155)
Species: Homo sapiens
Database: ChEA3 tissue library, hematopoietic
Content: genes co-expressed with the factor in samples of this tissue

Co-expressed genes (300):
PRELID3BP7, ZGPAT, MTREX, USP25, IGKV1OR9-2, RPS3AP52, HNRNPA3P4, AC079248.1, SLC43A1, HNRNPLL, RPL23AP95, GOLPH3L, IL4, AC090453.1, GM2AP2, HNRNPA3P5, PRSS36, DPY19L2P2, HNRNPA3P3, TSSK2, COX6B1P2, RPS3P1, PDX1, TRMT112P6, NINJ2,
RP11-18O11.2, TMCO1, SDK1, SERTM2, RP11-18B16.1, RPL21P9, UGT2B25P, TAS2R9, GAB3, AC006994.1, NT5DC1, PRKCB, FAM133CP, RP11-767C4.1, DDX12P, DDX60L, KHDRBS3, RP11-712B9.6, RPL4P6, RP11-613F7.1, AC006355.3, SHROOM2P1, HNRNPA3P10, RP11-542C16.2, AC005300.5,
LATS2, ARMCX6, SPSB3, RP11-615I16.1, CTD-2194F4.2, NIFK, CBLIF, ECHDC1, ZFAND1, MAGIX, CDKN1C, RP11-428J1.2, ANKRD27, RPL36AP41, RPLP0P7, QDPR, ABL2, ATP5MC2P4, ZNF765, HNRNPA3P12, RPL35P4, ATP6V0A1, NDFIP1P1, RP11-477G18.1, CTD-2550O8.7,
RP11-364B6.2, BCORL1, RBMX2P3, AP000362.1, IL40, MZT1P1, SEPTIN7P7, CBX3P5, FERP1, EIF3KP1, AC008280.1, GOLGA6L16P, RP11-169E6.3, U2AF1L4, RP11-415K20.1, BSCL2, NLRC3, RP11-412B14.2, REP15, RP11-731J8.1, RP11-113A11.1, RP11-563H6.1, GPR34, RP11-567G24.1, RPL21P18,
RUMY4, FAM171A2, HMGB1P20, CCDC71, RPS20P10, MTND5P19, ST13P19, RP11-448N11.3, PSMA6P3, MTND4LP11, FNBP4, AC063979.1, RPL23AP57, ARL4AP2, ENDOU, MTATP6P21, RPL26P20, RP11-76N22.1, NDUFB4P2, SIGLEC30P, AC084121.14, RP11-323C15.1, NSL1, NGLY1, OR5D15P,
FAM8A4P, RP1-223D17.1, OR4T1P, RPL21P41, RP11-31A23.1, NKX6-2, CRB3P1, AC099799.1, RP11-618K16.4, BASP1P1, DNAJC19P8, RP11-496I2.7, AC004062.2, RPL23AP43, TRAPPC13P1, OR8J1, RP11-561B11.1, RP11-231I13.2, OR2A5, RP11-232D9.2, WDR3, TSPYL2, CAPNS1P1, PXYLP1, C20orf173,
RPS3AP43, AC108032.1, RP13-13A3.1, TADA2B, TFG, SRMP1, RPL21P3, MSTO2P, RPS15AP11, AC004381.8, RP11-100E13.3, ETHE1, PDIA5, RP11-15B17.2, RHOD, RP13-266I11.1, IPO7P2, OR10T2, ANKRD13C, RP11-346D6.4, TJP2, RPL5P3, STX16-NPEPL1, ATG3P1, GTF2IRD2P1,
RPL21P67, AC109344.1, COX5BP3, ITPRID1, IGHV3-57, RP11-166N6.1, P2RY10BP, RPL34P34, RP11-162A23.5, EID1, AE000660.4, RP11-94P11.3, VCX3B, RPL12P19, SNTB2, ACSM1, OR5W2, RPL5P8, SMIM20, RP11-336N8.3, RTL6, FAM32BP, TAC3, ARRDC5, AC009263.2,
AC007000.10, RP11-390F4.2, CSNK2A2, POLI, SSH2, CTC-563A5.4, OR2T11, RP11-59H7.1, CTD-2571E19.3, SNX18P24, RPL5P9, RPL7P59, CYP2W1, RPS14P8, ST7L, RP11-796G6.1, RP11-254G11.1, C17orf100, MTND5P35, AC007327.6, RP11-363E6.1, HERC6, CCDC191, PTGER4P3, RPL5P1,
INTS6, RP11-550C4.4, GULOP, RP11-20O24.4, SYT15, C11orf71, PGM5, NUDCD1, RPL21P7, RP11-612J15.3, CEP250, KLF17, RP11-752P2.2, RP11-51F16.9, RPS2P28, AC093826.1, SPATA19, CEBPZ, AIFM2, RP11-175P19.2, COA1, SGO2, RP11-118H4.1, MAPK8IP2, RP11-728L1.1,
LRRC37A5P, RP11-435F13.2, KANK3, AC073052.1, RP11-570G20.1, BUD23, RPSAP4, COPS8, MLLT10P1, GNPDA1, RP11-257K9.8, CTD-2233C11.3, BRAFP1, SLC5A1, EIF4EBP1, PRG2, RP11-390K5.1, SACK1C, RPL31P35, FRG2, RPS2P48, ZCRB1, CHCHD2P4, LSM10, AC090602.2,
MTND2P17, RP11-690G19.4, RP11-778J16.2, AP000281.1, CLIC6, CREB1, RAB1C, ZSWIM9, RPL7P24, HNRNPA1P31, CERS3, RP11-10F11.4, RP1-272E8.1, AP000295.9, RP11-201O14.2, AC107983.4, DLG5, RPS27P23, RP11-403I13.9, OR10A6, RPL21P127, AC010677.5, RPS4XP11, RPS17P11, S1PR4
